GO term: muscle cell differentiation
Species: Macaca mulatta
Database: Gene Ontology annotations
Description: The process in which a relatively unspecialized cell acquires specialized features of a muscle cell.
Identifier: GO:0042692
Parent terms: is a cell differentiation; part of muscle structure development
Child terms with annotated genes: muscle cell fate commitment (5); smooth muscle cell differentiation (15); striated muscle cell differentiation (111); muscle cell development (98)
Aspect: biological process
Evidence codes: IBA biological aspect of ancestor; IEA electronic annotation

Genes annotated directly (1):
- SPEG (striated muscle enriched protein kinase): involved in, IBA

Genes annotated directly: involved in, IEA (10):
MYOG, HDGFL2, SYNE1, ZNHIT1, DUSP29, FBXO40, RORA, MYOD1, GLMN, SEMA4C

Further genes annotated to more specific terms (137):
A0A5F8AMX2, ACTA1, ACTN1, ACTN2, ACTN3, ACTN4, ACVR1, ADAMTS15, ADAMTS5, ADGRB3, ALPK2, APLNR, ASB2, BIN1, BMP10, BMP2, BMP4, BMPR1A, CASQ1, CASQ2, CD81, CD9, CFLAR, CHRNB1, CNTNAP1,
COL6A1, CSRP2, CSRP3, CXADR, DAG1, DMD, DOCK1, DOCK2, DOCK5, DYSF, EDNRA, EDNRB, EFEMP2, ENG, ERVFRD-1, ERVMER34-1, ERVV-1, ERVV-2, F7GPG9, FHOD3, FLII, FLNC, GATA6, GREM1, HES1,
HEY2, IGF1, IGSF22, IRX3, ISL1, ITGB1, KDM1A, KDM6B, KLHL40, KLHL41, KRT19, LMOD1, LMOD2, LMOD3, LOC114676987, LRRC10, MAML1, MEF2A, MEF2C, MEGF10, MESP1, MRTFA, MRTFB, MYBPC1, MYBPC2,
MYBPC3, MYBPH, MYH11, MYL2, MYL9, MYMK, MYOCD, MYOF, MYOM1, MYOM2, MYOM3, MYORG, MYOZ1, MYOZ2, MYOZ3, MYPN, NDST1, NEBL, NEURL2, NKX2-6, NOTCH1, NPHS1, NRAP, PDGFRA, PDGFRB,
PGM5, PLEC, POPDC1, POPDC2, POPDC3, PPP3CB, PRICKLE1, PROX1, PTGFRN, QKI, RAMP2, RYR1, SCUBE1, SCUBE2, SCUBE3, SHOX2, SIK1, SIX4, SKI, SORT1, SYNPO2, SYNPO2L, TBX18, TBX3, TBX5,
TMEM182, TMOD1, TMOD2, TMOD3, TMOD4, TNNT1, TNNT2, TNNT3, TTN, WDR1, WNT3A, ZNF592
